# NMNAT1-related retinopathy

Organism: Homo sapiens
Source: GenCC gene-disease validity submissions

Genes (1):
- NMNAT1 (nicotinamide nucleotide adenylyltransferase 1): definitive (autosomal recessive, ClinGen) PMID:22842227 PMID:22842230; strong (autosomal recessive, PanelApp Australia) PMID:22842229 PMID:22842230

Identifier: MONDO:0800101
